Gene set: PMC3526356-supp Jem.20121387 JEM 20121387 sm.pdf-11-CSNK1G1 CSNK1G1
Species: Homo sapiens
Database: Enrichr library Rummagene kinases
Study: PMC3526356
Set type: gene sets mined from supplementary tables of open-access papers
Resource: https://rummagene.com/

Genes (52):
- CCN1 (cellular communication network factor 1)
- CPEB4 (cytoplasmic polyadenylation element binding protein 4)
- CPLX4 (complexin 4)
- CREB3L2 (cAMP responsive element binding protein 3 like 2)
- CREB5 (cAMP responsive element binding protein 5)
- CREM (cAMP responsive element modulator)
- CRLF3 (cytokine receptor like factor 3)
- CRLS1 (cardiolipin synthase 1)
- CRNKL1 (crooked neck pre-mRNA splicing factor 1)
- CSF1R (colony stimulating factor 1 receptor)
- CSF2RB (colony stimulating factor 2 receptor subunit beta)
- CSMD3 (CUB and Sushi multiple domains 3)
- CSNK1A1 (casein kinase 1 alpha 1)
- CSNK1G2 (casein kinase 1 gamma 2)
- CSRP2 (cysteine and glycine rich protein 2)
- CSTA (cystatin A)
- CSTF1 (cleavage stimulation factor subunit 1)
- CTCFL (CCCTC-binding factor like)
- CTDSPL (CTD small phosphatase like)
- CTHRC1 (collagen triple helix repeat containing 1)
- CTLA4 (cytotoxic T-lymphocyte associated protein 4)
- CTNND2 (catenin delta 2)
- CTPS2 (CTP synthase 2)
- CTSE (cathepsin E)
- CTSO (cathepsin O)
- CTTNBP2NL (CTTNBP2 N-terminal like)
- CUL5 (cullin 5)
- CUX1 (cut like homeobox 1)
- CX3CR1 (C-X3-C motif chemokine receptor 1)
- CXADR (CXADR cell adhesion molecule)
- CXCL5 (C-X-C motif chemokine ligand 5)
- CXCL6 (C-X-C motif chemokine ligand 6)
- CYB561D1 (cytochrome b561 family member D1)
- CYB5D1 (cytochrome b5 domain containing 1)
- CYBB (cytochrome b-245 beta chain)
- CYFIP2 (cytoplasmic FMR1 interacting protein 2)
- CYP2C18 (cytochrome P450 family 2 subfamily C member 18)
- CYP2C19 (cytochrome P450 family 2 subfamily C member 19)
- CYP2C9 (cytochrome P450 family 2 subfamily C member 9)
- CYP4F11 (cytochrome P450 family 4 subfamily F member 11)
- CYP4F12 (cytochrome P450 family 4 subfamily F member 12)
- CYP4F2 (cytochrome P450 family 4 subfamily F member 2)
- DACH1 (dachshund family transcription factor 1)
- DBF4 (DBF4-CDC7 kinase regulatory subunit)
- DBX2 (developing brain homeobox 2)
- DCAF17 (DDB1 and CUL4 associated factor 17)
- DCAF7 (DDB1 and CUL4 associated factor 7)
- DCAF8L1 (DDB1 and CUL4 associated factor 8 like 1)
- DCAF8L2 (DDB1 and CUL4 associated factor 8 like 2)
- DCLRE1A (DNA cross-link repair 1A)
- DCUN1D2 (defective in cullin neddylation 1 domain containing 2)
- DCUN1D4 (defective in cullin neddylation 1 domain containing 4)
